SNRNP70
Homo sapiens, Harmonizome dataset MSigDB Cancer Gene Co-expression Modules

small nuclear ribonucleoprotein 70kDa (U1).  (NCBI Entrez Gene Database, 6625)

Link: http://www.broadinstitute.org/gsea/msigdb/cards/MORF_SNRP70
Set type: co-expressed gene
Association: gene-gene associations by co-expression of genes across collections of microarray samples
Measurement: gene expression by microarray or RNA-seq

Genes (61):
- PTBP1 (polypyrimidine tract binding protein 1)
- HNRNPUL1 (heterogeneous nuclear ribonucleoprotein U like 1)
- PHIP (PHIP subunit of CUL4-Ring ligase complex)
- DGKD (diacylglycerol kinase delta)
- PSMA1 (proteasome 20S subunit alpha 1)
- SRP14 (signal recognition particle 14)
- RNF44 (ring finger protein 44)
- RNPS1 (RNA binding protein with serine rich domain 1)
- NXF1 (nuclear RNA export factor 1)
- WDR1 (WD repeat domain 1)
- HNRNPK (heterogeneous nuclear ribonucleoprotein K)
- CNPPD1 (cyclin Pas1/PHO80 domain containing 1)
- RBM5 (RNA binding motif protein 5)
- ANAPC5 (anaphase promoting complex subunit 5)
- FAM168B (family with sequence similarity 168 member B)
- EIF4A2 (eukaryotic translation initiation factor 4A2)
- ZBED1 (zinc finger BED-type containing 1)
- DIAPH1 (diaphanous related formin 1)
- PPIE (peptidylprolyl isomerase E)
- EIF3D (eukaryotic translation initiation factor 3 subunit D)
- SNRNP70 (small nuclear ribonucleoprotein U1 subunit 70)
- ACP1 (acid phosphatase 1)
- BRD8 (bromodomain containing 8)
- SRSF2 (serine and arginine rich splicing factor 2)
- NUCLEOLIN (nucleolin multifunctional protein)
- UBE2I (ubiquitin conjugating enzyme E2 I)
- API5 (apoptosis inhibitor 5)
- ARPC2 (actin related protein 2/3 complex subunit 2)
- DDX17 (DEAD-box helicase 17)
- SAFB (scaffold attachment factor B)
- INPP5K (inositol polyphosphate-5-phosphatase K)
- PTP4A2 (protein tyrosine phosphatase 4A2)
- U2AF1 (U2 small nuclear RNA auxiliary factor 1)
- DHX38 (DEAH-box helicase 38)
- PRPF8 (pre-mRNA processing factor 8)
- ADD1 (adducin 1)
- RXRB (retinoid X receptor beta)
- RHOA (ras homolog family member A)
- SUMO2 (small ubiquitin like modifier 2)
- RABGGTB (Rab geranylgeranyltransferase subunit beta)
- DNAJC8 (DnaJ heat shock protein family (Hsp40) member C8)
- SUGP2 (SURP and G-patch domain containing 2)
- DDX39A (DExD-box helicase 39A)
- CTBP1 (C-terminal binding protein 1)
- ZFPL1 (zinc finger protein like 1)
- SRF (serum response factor)
- RPL22 (ribosomal protein L22)
- CAPZA1 (capping actin protein of muscle Z-line subunit alpha 1)
- ZNF337 (zinc finger protein 337)
- XRCC5 (X-ray repair cross complementing 5)
- CSK (C-terminal Src kinase)
- DDX49 (DEAD-box helicase 49)
- HNRNPD (heterogeneous nuclear ribonucleoprotein D)
- SLC25A6 (solute carrier family 25 member 6)
- ZFC3H1 (zinc finger C3H1-type containing)
- EIF4G2 (eukaryotic translation initiation factor 4 gamma 2)
- EFCAB14 (EF-hand calcium binding domain 14)
- NACA (nascent polypeptide associated complex subunit alpha)
- TACC1 (transforming acidic coiled-coil containing protein 1)
- ATF4 (activating transcription factor 4)
- LSM14A (LSM14A mRNA processing body assembly factor)
